# cirrhosis, biliary primary

Organism: Homo sapiens
Source: Harmonizome dataset GAD Gene-Disease Associations
Set type: disease
Association: gene-disease associations curated from genetic association studies
Measurement: genetic association by data aggregation from genome-wide association and other genetic association studies

disease cluster belonging to disease group unknown (Genetic Association Database)

Genes (13):
- ABCB1 (ATP binding cassette subfamily B member 1)
- CTLA4 (cytotoxic T-lymphocyte associated protein 4)
- HLA-A (major histocompatibility complex, class I, A)
- HLA-B (major histocompatibility complex, class I, B)
- HLA-DQA1 (major histocompatibility complex, class II, DQ alpha 1)
- HLA-DQB1 (major histocompatibility complex, class II, DQ beta 1)
- HLA-DRB1 (major histocompatibility complex, class II, DR beta 1)
- IL1RN (interleukin 1 receptor antagonist)
- IL6 (interleukin 6)
- KRT19 (keratin 19)
- NR1I2 (nuclear receptor subfamily 1 group I member 2)
- TLR9 (toll like receptor 9)
- TRB (T cell receptor beta locus)
